Phenotype: Abnormal number of alpha granules
Species: Homo sapiens
Database: Human Phenotype Ontology gene annotations
Description: A deviation from the normal count of alpha granules per thrombocyte.
Identifier: HP:0012528
Parent terms: is a Abnormal alpha granules
Child terms with annotated genes: Absence of alpha granules (1); Reduced platelet alpha granules (2)

Genes with this phenotype in their diseases (1):
- NBEAL2 (neurobeachin like 2): gray platelet syndrome (OMIM:139090)

Further genes annotated to more specific terms (3):
GATA1, GFI1B, IKZF5
